Organism: Homo sapiens
Source: DGIdb

Targets (11):
- ABCC1 (ATP binding cassette subfamily C member 1 (ABCC1 blood group)): NCI
- APOE (apolipoprotein E): NCI
- ARID1A (AT-rich interaction domain 1A): JAX-CKB
- CP (ceruloplasmin): NCI
- EHMT2 (euchromatic histone lysine methyltransferase 2): DTC
- GCLC (glutamate-cysteine ligase catalytic subunit): NCI
- KEAP1 (kelch like ECH associated protein 1): JAX-CKB
- MT1G (metallothionein 1G): NCI
- MYCN (MYCN proto-oncogene, bHLH transcription factor): NCI
- NOS1 (nitric oxide synthase 1): NCI
- SLC2A4 (solute carrier family 2 member 4): NCI

Compound: BUTHIONINE SULFOXIMINE
